histamine N-methyltransferase activity
Rattus norvegicus, Gene Ontology annotations

Catalysis of the reaction: S-adenosyl-L-methionine(1+) + histamine = N(tau)-methylhistamine + S-adenosyl-L-homocysteine + H+.

Identifier: GO:0046539
Parent terms: is a N-methyltransferase activity; is a S-adenosylmethionine-dependent methyltransferase activity
Aspect: molecular function
Evidence codes: IDA direct assay; IEA electronic annotation; ISO sequence orthology

Genes annotated directly (1):
- Hnmt (histamine N-methyltransferase): enables, IDA PMID:15739896; IDA PMID:1639806; IEA; ISO
